positive regulation of skeletal muscle tissue development
Canis lupus familiaris, Gene Ontology annotations

Any process that activates, maintains or increases the rate of skeletal muscle tissue development.

Identifier: GO:0048643
Synonyms: up regulation of skeletal muscle development; up-regulation of skeletal muscle development; upregulation of skeletal muscle development
Parent terms: is a positive regulation of striated muscle tissue development; is a regulation of skeletal muscle tissue development
Regulates: positively regulates skeletal muscle tissue development
Child terms with annotated genes: positive regulation of skeletal muscle tissue growth (1); positive regulation of skeletal muscle fiber development (7)
Aspect: biological process
Evidence codes: IEA electronic annotation

Genes annotated directly (2):
- CTNNB1 (catenin beta 1): involved in, IEA
- WNT3A (Wnt family member 3A): involved in, IEA

Further genes annotated to more specific terms (7):
ACTN3, LMOD3, MYF5, MYF6, MYOD1, MYOG, SHOX2
